PD182864
Homo sapiens, Probes & Drugs

Targets (31):
- MTOR (mechanistic target of rapamycin kinase): cellular pActivity 5.01
- CASP3 (caspase 3): biochemical pActivity 4.19
- LMNA (lamin A/C): biochemical pActivity 5.1
- RECQL (RecQ like helicase): biochemical pActivity 4.55
- MC4R (melanocortin 4 receptor): cellular pActivity 5.2
- RAB9A (RAB9A, member RAS oncogene family): biochemical pActivity 5.44
- KMT2A (lysine methyltransferase 2A): biochemical pActivity 4.9
- NFKB1 (nuclear factor kappa B subunit 1): biochemical pActivity 5.65
- BLM (BLM RecQ like helicase): biochemical pActivity 5.15
- THPO (thrombopoietin): biochemical pActivity 6.6
- NPC1 (NPC intracellular cholesterol transporter 1): biochemical pActivity 5.5
- MAPT (microtubule associated protein tau): biochemical pActivity 5.05
- AMPC: biochemical pActivity 4.4
- USP2 (ubiquitin specific peptidase 2): biochemical pActivity 4.9
- SMN1 (survival of motor neuron 1, telomeric): biochemical pActivity 4.8
- SENP7 (SUMO specific peptidase 7): biochemical pActivity 5.25
- TP53 (tumor protein p53): biochemical pActivity 4.9
- PMP22 (peripheral myelin protein 22): biochemical pActivity 4.77
- MAPK1 (mitogen-activated protein kinase 1): biochemical pActivity 4.78
- SKA: biochemical pActivity 4.94
- MEN1 (menin 1): biochemical pActivity 5.48
- PHKA2 (phosphorylase kinase regulatory subunit alpha 2): biochemical pActivity 5.1
- PKM (pyruvate kinase M1/2): biochemical pActivity 4.8
- FTL (ferritin light chain): biochemical pActivity 5.2
- RORC (RAR related orphan receptor C): biochemical pActivity 5.0
- NPSR1 (neuropeptide S receptor 1): biochemical pActivity 5.0
- NFO: biochemical pActivity 5.3
- MMP14 (matrix metallopeptidase 14): biochemical pActivity 5.4
- CHRM1 (cholinergic receptor muscarinic 1): biochemical pActivity 5.92
- GSK3B (glycogen synthase kinase 3 beta): biochemical pActivity 6.76
- CYP3A4 (cytochrome P450 family 3 subfamily A member 4): biochemical pActivity 5.1
